abnormal liver vasculature morphology
Mus musculus, Mouse Genome Informatics, Mammalian Phenotype annotations of single-gene genotypes

any structural anomaly of the blood vessel network of the bile-secreting exocrine gland

Identifier: MP:0009820
Synonyms: abnormal hepatic vasculature morphology
Parent terms: is a abnormal liver morphology; is a abnormal blood vessel morphology
Child terms with annotated genes: abnormal liver sinusoid morphology (78); liver vascular congestion (19)

Genes whose perturbation gives this phenotype (19):
- Lpo (lactoperoxidase): Lpo<em1Zlu>/Lpo<em1Zlu> PMID:34127712
- Sh3pxd2a (SH3 and PX domains 2A): Sh3pxd2a<tm1b(EUCOMM)Wtsi>/Sh3pxd2a<tm1b(EUCOMM)Wtsi>
- Jak1 (Janus kinase 1): Jak1<M1Mhda>/Jak1<+> PMID:23791841
- Mfsd1 (major facilitator superfamily domain containing 1): Mfsd1<tm1a(KOMP)Wtsi>/Mfsd1<tm1a(KOMP)Wtsi> PMID:31661432
- Loxl2 (lysyl oxidase-like 2): Loxl2<tm1.2Acan>/Loxl2<tm1.2Acan> PMID:25759215
- Adm (adrenomedullin): Adm<tm1Hku>/Adm<tm1Hku> PMID:11602502
- Jag1 (jagged 1): Jag1<Ndr>/Jag1<Ndr> PMID:29162437
- Enpp1 (ectonucleotide pyrophosphatase/phosphodiesterase 1): Enpp1<asj>/Enpp1<asj> PMID:23798568
- Slc20a2 (solute carrier family 20, member 2): Slc20a2<tm1a(EUCOMM)Wtsi>/Slc20a2<tm1a(EUCOMM)Wtsi>
- Rgn (regucalcin): Rgn<tm1Aish>/Y PMID:14975739
- Glmp (glycosylated lysosomal membrane protein): Glmp<Gt(P084H04)Wrst>/Glmp<Gt(P084H04)Wrst> PMID:31661432
- Tulp4 (TUB like protein 4): Tulp4<tm1a(KOMP)Wtsi>/Tulp4<+> PMID:38115643
- Cog6 (component of oligomeric golgi complex 6): Cog6<tm1a(EUCOMM)Wtsi>/Cog6<tm1a(EUCOMM)Wtsi>
- Cbx6 (chromobox 6): Cbx6<tm1a(EUCOMM)Wtsi>/Cbx6<tm1a(EUCOMM)Wtsi>
- Cmip (c-Maf inducing protein): Cmip<tm1a(EUCOMM)Wtsi>/Cmip<tm1a(EUCOMM)Wtsi>
- Prmt7 (protein arginine N-methyltransferase 7): Prmt7<tm1a(EUCOMM)Wtsi>/Prmt7<tm1a(EUCOMM)Wtsi>
- Pygl (liver glycogen phosphorylase): Pygl<tm1a(KOMP)Wtsi>/Pygl<tm1a(KOMP)Wtsi> PMID:31701076
- Morc2a (microrchidia 2A): Morc2a<em1(IMPC)Wtsi>/Morc2a<em1(IMPC)Wtsi>
- H13 (histocompatibility 13): H13<tm1b(KOMP)Wtsi>/H13<tm1b(KOMP)Wtsi>

Further genes annotated to more specific terms (88):
Zdhhc13, Mpv17, Gbe1, Ssr2, Rfx5, Naglu, Tcf7l2, Trex1, Dnm1l, Prrc2b, Map2k4, Lipa, Neu1, Spta1, Rpgrip1l, Slc20a1, Cfap53, Ehbp1l1, Smg9, Uaca, Ccn3, Hey2, Manba, Foxm1, Dbn1,
Kifbp, G6pc1, Lpl, Myh10, Ctbs, Met, Coro1c, Arsg, Fut8, Hgsnat, Jarid2, Pecam1, Cyp11a1, Ccr5, Nr1h4, Ahr, Npc1, Trim37, Lif, Myb, Foxo6, Hgf, Exoc3l2, Gnmt, Hspg2,
Setd5, Ngfr, Raf1, Ptger4, Prkag1, Actn4, Csf1, Med1, Morf4l1, Th, Ltap1, Gba1, Atp11a, Rundc1, Man2b1, Entpd5, Pthlh, Slc25a17, Gas2l2, Epas1, Adcy9, Xpnpep1, Capza2, Rap1gds1, Epha3,
Acvrl1, Casz1, Zmynd11, Scn5a, Creld2, Nxn, Mybphl, Ccr1, Foxp3, Cp, Brd2, Mtf1, Rb1
